# MECP2 (methyl-CpG binding protein 2)

Organism: Homo sapiens
Source: ChEA3 tissue library, prostate
Content: genes co-expressed with the factor in samples of this tissue

Co-expressed genes (300):
TNS1, EVC, SMG6, SETBP1, SPDYE16, SLC27A1, TNRC6B, ARID1B, POLR2J3, GPRASP1, TNRC6C, EHMT1, C2CD3, MAU2, RREB1, ZZEF1, LENG8, SNED1, SYNE1, SYNPO2, KDM4B, TRIM56, SNRNP70, TTLL3, RP11-188C12.2,
KMT2D, MLLT6, BBS5, ZNF445, VPS53, METTL21A, AKNA, CBFA2T2, NHSL2, MZF1, ACACB, SIK2, UBAP1L, KLHL29, PPP1R12B, MTCL2, ADD1, SRRM2, HECTD4, SUGP2, PNPLA7, KDM5D, STARD9, PCSK7, LRCH3,
SORBS1, CFLAR, GTF2IRD2, LPP, MYO15B, ZNF483, CICP14, C15orf40, PLEKHM1P1, ENOSF1, VMAC, ZNF814, STAG3L3, CSPG4P12, MAVS, CLK3, MPDZ, CREBBP, DMD, NFASC, EP400, PIGL, HIC1, KANSL1, ZMAT1,
TACC2, PTPRS, AP000347.2, DDX17, PHLDB1, IRGQ, CACNA1C, ATXN1, LRP1, NUTM2G, ZNF532, FNBP1, SMARCA2, LTBP3, BNC2, RP11-124L9.2, TRANK1, FAM120B, SEC16A, GTPBP1, PHYKPL, CLEC16A, BOC, NISCH, ZNF609,
ANO7, KMT2C, TUBGCP6, OGG1, ZNF587, DIP2A, CHD6, CRISPLD2, L3MBTL1, PER2, SAMD4B, EP300, NCOR2, CARINH, SORBS2, NFIC, RP11-848G14.5, KANSL3, CRY2, ZNF875, WDR27, REV3L, AOPEP, SSBP2, SIPA1L3,
AL136097.1, ZBTB20, GARRE1, NPIPB4, NR4A1, AC009060.1, ZNF264, CGNL1, NPIPA1, MYOCD, MTMR3, MYO1F, RP11-192H23.4, TNRC18, CHST12, SEMA4D, FLCN, EZH1, TACC1, BCAS3, IQCN, CIITA, PHF12, TSHZ2, STAG3,
TRAPPC12, PBX1, PKD1P6, TNRC6A, PKD1, MCF2L, SETD1B, CHD3, RBPMS, ECHDC2, DMWD, RAB11FIP1P1, GTF2IRD2B, ACOT11, COL27A1, HDAC4, MLYCD, CSRP1, BICRA, MYLK, SHROOM4, HOOK3, ZFP36, WTIP, PHF21B,
NKTR, DNHD1, NUMA1, KATNIP, CABIN1, FOXP4, SPDYE2, FAM193A, SLC8A1, MAGI1, MGRN1, TSSC2, MRTFB, ZNF417, RILPL2, SHANK2, DNAH1, SRCAP, LDLRAD4, GREB1, MEIS1, SLC22A20P, SECISBP2, PPP1R13B, ATXN2,
CREB3L2, PRRC2B, SYTL4, AFF1, MRNIP, ACSF3, SLC22A5, RNF213, ZNF331, WHRN, ZKSCAN1, UTRN, AUTS2, BLTP1, GABBR1, GARNL3, WDFY3, GK5, ELN, SMAD2, MIDEAS, NPIPB5, ZBTB16, KMT2B, EEF2K,
KANK2, EVL, OGT, COL4A4, MAP3K12, RP11-10O17.1, ZNF462, ACAP1, PCLO, STAG3L5P, SYT7, HERC1, ARMCX4, PTGIS, PROB1, SMG1P1, ITPR1, RP11-274B21.1, ZNF333, INSR, IGFBP5, HEMK1, CATSPER2, LTBP4, ATXN3,
PEX26, ZSCAN18, DIP2C-AS1, PGPEP1, GGA1, HERC2P9, ZBTB4, DOP1B, PARD3B, SLC22A23, NPHP3, GOLGA8N, PTCH1, COL4A3, WNK2, FAT4, COL14A1, EP400P1, AASS, CCDC125, CUX2, TOM1L2, AAK1, CCDC57, LRRC37A3,
AC073333.1, LA16C-431H6.6, KIAA1755, FBXL20, HIF3A, BRD4, VPS13D, TSHZ3, HPS4, NKD1, SPATA31G1, ZC3H7B, NSUN5P1, MBD5, SGSM2, SLC23A2, ZNF516, TPCN2, DPY19L2P2, ADARB1, FARP1, TP53BP1, KMT2A, CLMN, TSC1
